cell adhesion mediated by integrin (GO:0033627)
Drosophila melanogaster, FlyEnrichr library GO Biological Process GeneRIF

Set type: genes linked to the term through PubMed papers that mention both

Genes (13):
mew tx stck parvin kon 192347 wash rhea Ret if Rac1 shi mys
